Set: calpain
Organism: Homo sapiens
Source: Harmonizome dataset GeneRIF Biological Term Annotations
Set type: biological term
Association: gene-biological term associations from literature-supported statements describing functions of genes
Measurement: association by literature curation

Genes (117):
- FLG2 (filaggrin 2)
- TJP1 (tight junction protein 1)
- ARHGEF6 (Rac/Cdc42 guanine nucleotide exchange factor 6)
- ESR1 (estrogen receptor 1)
- TRPM2 (transient receptor potential cation channel subfamily M member 2)
- BCL2 (BCL2 apoptosis regulator)
- ATXN3 (ataxin 3)
- CAPN3 (calpain 3)
- ARHGAP1 (Rho GTPase activating protein 1)
- ITGB2 (integrin subunit beta 2)
- SLC9A1 (solute carrier family 9 member A1)
- CASP4 (caspase 4)
- TP53 (tumor protein p53)
- CSK (C-terminal Src kinase)
- ATG5 (autophagy related 5)
- COIL (coilin)
- CAPNS1 (calpain small subunit 1)
- CDK5R2 (cyclin dependent kinase 5 regulatory subunit 2)
- CTSB (cathepsin B)
- ATP2B1 (ATPase plasma membrane Ca2+ transporting 1)
- PTGER1 (prostaglandin E receptor 1)
- RXRA (retinoid X receptor alpha)
- TTBK1 (tau tubulin kinase 1)
- VEGFA (vascular endothelial growth factor A)
- TNF (tumor necrosis factor)
- CTNNB1 (catenin beta 1)
- GAS2 (growth arrest specific 2)
- IL1A (interleukin 1 alpha)
- CDH1 (cadherin 1)
- CAPN7 (calpain 7)
- MAPT (microtubule associated protein tau)
- TMBIM4 (transmembrane BAX inhibitor motif containing 4)
- MYOD1 (myogenic differentiation 1)
- SNAP23 (synaptosome associated protein 23)
- CAPN10 (calpain 10)
- ITPR1 (inositol 1,4,5-trisphosphate receptor type 1)
- CDK5R1 (cyclin dependent kinase 5 regulatory subunit 1)
- ITGB3 (integrin subunit beta 3)
- AHR (aryl hydrocarbon receptor)
- ERVW-1 (endogenous retrovirus group W member 1, envelope)
- NHERF1 (NHERF family PDZ scaffold protein 1)
- MMP14 (matrix metallopeptidase 14)
- MARCKS (myristoylated alanine rich protein kinase C substrate)
- SPTAN1 (spectrin alpha, non-erythrocytic 1)
- PRKACA (protein kinase cAMP-activated catalytic subunit alpha)
- MCL1 (MCL1 apoptosis regulator, BCL2 family member)
- ANKRD1 (ankyrin repeat domain 1)
- BAK1 (BCL2 antagonist/killer 1)
- TNNI1 (troponin I1, slow skeletal type)
- TLR2 (toll like receptor 2)
- SLC8A3 (solute carrier family 8 member A3)
- MYC (MYC proto-oncogene, bHLH transcription factor)
- CXCL11 (C-X-C motif chemokine ligand 11)
- CAPN6 (calpain 6)
- MYOC (myocilin)
- MMP2 (matrix metallopeptidase 2)
- AR (androgen receptor)
- CAST (calpastatin)
- SMN1 (survival of motor neuron 1, telomeric)
- ZNF175 (zinc finger protein 175)
- F13A1 (coagulation factor XIII A chain)
- FPR1 (formyl peptide receptor 1)
- CPEB3 (cytoplasmic polyadenylation element binding protein 3)
- ANXA1 (annexin A1)
- TP73 (tumor protein p73)
- PRDX6 (peroxiredoxin 6)
- NOS3 (nitric oxide synthase 3)
- PPP3CA (protein phosphatase 3 catalytic subunit alpha)
- HIF1A (hypoxia inducible factor 1 subunit alpha)
- STAT5A (signal transducer and activator of transcription 5A)
- GP1BA (glycoprotein Ib platelet subunit alpha)
- PEBP1 (phosphatidylethanolamine binding protein 1)
- GRIN3A (glutamate ionotropic receptor NMDA type subunit 3A)
- ITGA2B (integrin subunit alpha 2b)
- CASP3 (caspase 3)
- CMYA5 (cardiomyopathy associated 5)
- PTK2 (protein tyrosine kinase 2)
- BAX (BCL2 associated X, apoptosis regulator)
- CAPN8 (calpain 8)
- CAPN9 (calpain 9)
- BECN1 (beclin 1)
- GATA1 (GATA binding protein 1)
- CAPNS2 (calpain small subunit 2)
- CFTR (CF transmembrane conductance regulator)
- PRKCI (protein kinase C iota)
- ABCA1 (ATP binding cassette subfamily A member 1)
- TGM2 (transglutaminase 2)
- NOS1 (nitric oxide synthase 1)
- IST1 (IST1 factor associated with ESCRT-III)
- ERBB2 (erb-b2 receptor tyrosine kinase 2)
- RB1 (RB transcriptional corepressor 1)
- CAPN2 (calpain 2)
- PTPN1 (protein tyrosine phosphatase non-receptor type 1)
- NFKBIA (NFKB inhibitor alpha)
- XIAP (X-linked inhibitor of apoptosis)
- AHNAK (AHNAK nucleoprotein)
- PECAM1 (platelet and endothelial cell adhesion molecule 1)
- AIFM1 (apoptosis inducing factor mitochondria associated 1)
- ABCG1 (ATP binding cassette subfamily G member 1)
- FERMT3 (FERM domain containing kindlin 3)
- CTSL (cathepsin L)
- AGTR1 (angiotensin II receptor type 1)
- NCS1 (neuronal calcium sensor 1)
- GSK3B (glycogen synthase kinase 3 beta)
- FLNA (filamin A)
- FPR2 (formyl peptide receptor 2)
- SLC6A3 (solute carrier family 6 member 3)
- SQSTM1 (sequestosome 1)
- ITGAL (integrin subunit alpha L)
- CCNE1 (cyclin E1)
- CAPN1 (calpain 1)
- MUL1 (mitochondrial E3 ubiquitin protein ligase 1)
- UTRN (utrophin)
- TTN (titin)
- FLNC (filamin C)
- APP (amyloid beta precursor protein)
- HSPA5 (heat shock protein family A (Hsp70) member 5)
